Fanconi-Bickel Syndrome
Homo sapiens, PathWhiz, Enrichment Map gene sets

Identifier: PW121892

Genes (14):
GALM, PGAM1, TPI1, BPGM, PGK2, GAPDHS, PKM, G6PC3, HK1, ALDOB, ENO1, PFKP, SLC2A13, GPI
